Pitx2 (paired-like homeodomain transcription factor 2)
Mus musculus, TFLink, small-scale evidence

Targets (25):
- Amelx (amelogenin, X-linked): inferred by curator [TRRUST]; PMID 23975681, 29087512
- Bmp4 (bone morphogenetic protein 4): inferred by curator [TRRUST]; PMID 22701669, 29087512
- Depdc1b (DEP domain containing 1B): inferred by curator [TRRUST]; PMID 29087512, 25704760
- Dlx2 (distal-less homeobox 2): inferred by curator [TRRUST]; PMID 21504905, 23349981, 29087512
- Foxj1 (forkhead box J1): inferred by curator [TRRUST]; PMID 18723525, 29087512
- Fshb (follicle stimulating hormone beta): inferred by curator [TRRUST]; PMID 18339718, 29087512
- Gad1 (glutamate decarboxylase 1): inferred by curator [TRRUST]; PMID 11517269, 29087512
- Gata4 (GATA binding protein 4): inferred by curator [TRRUST]; PMID 29087512, 21389672
- Hesx1 (homeobox gene expressed in ES cells): inferred by curator [TRRUST]; PMID 29087512, 12692125
- Isl1 (ISL1 transcription factor, LIM/homeodomain): inferred by curator [TRRUST]; PMID 29087512, 21389672
- Lef1 (lymphoid enhancer binding factor 1): inferred by curator [TRRUST]; PMID 20816801, 29087512, 17785445
- Litaf (LPS-induced TN factor): inferred by curator [TRRUST]; PMID 29087512, 20129917
- Mef2c (myocyte enhancer factor 2C): inferred by curator [TRRUST]; PMID 29087512, 21389672
- Mga (MAX gene associated): inferred by curator [TRRUST]; PMID 29087512, 20129917
- Myf5 (myogenic factor 5): inferred by curator [TRRUST]; PMID 29087512, 21035439
- Myod1 (myogenic differentiation 1): inferred by curator [TRRUST]; PMID 20978076, 29087512, 21035439
- Nr5a1 (nuclear receptor subfamily 5, group A, member 1): inferred by curator [TRRUST]; PMID 18417734, 29087512
- Plod1 (procollagen-lysine, 2-oxoglutarate 5-dioxygenase 1): inferred by curator [TRRUST]; PMID 29087512, 12692125
- Tbx1 (T-box 1): inferred by curator [TRRUST]; PMID 29087512, 20129917
- Tbx15 (T-box 15): inferred by curator [TRRUST]; PMID 29087512, 20129917
- Tbx2 (T-box 2): inferred by curator [TRRUST]; PMID 29087512, 20129917
- Tbx4 (T-box 4): inferred by curator [TRRUST]; PMID 29087512, 20129917
- Tbx5 (T-box 5): inferred by curator [TRRUST]; PMID 29087512, 20129917
- Tbx6 (T-box 6): inferred by curator [TRRUST]; PMID 29087512, 20129917
- Tpt1 (tumor protein, translationally-controlled 1): inferred by curator [TRRUST]; PMID 20816801, 29087512
